microRNA set: PDGFR-beta pathway
Species: Homo sapiens
Database: miEAA, miRPathDB WikiPathways mature

microRNAs (38):
hsa-miR-101-3p, hsa-miR-1178-3p, hsa-miR-124-3p, hsa-miR-125a-5p, hsa-miR-1268a, hsa-miR-1268b, hsa-miR-135a-5p, hsa-miR-139-5p, hsa-miR-146a-5p, hsa-miR-155-5p, hsa-miR-19a-3p, hsa-miR-200a-3p, hsa-miR-200b-3p, hsa-miR-200c-3p, hsa-miR-203a-3p, hsa-miR-223-3p, hsa-miR-23b-3p, hsa-miR-28-5p, hsa-miR-29a-3p, hsa-miR-29b-3p, hsa-miR-29c-3p, hsa-miR-3134, hsa-miR-323a-3p, hsa-miR-34a-5p, hsa-miR-429,
hsa-miR-433-3p, hsa-miR-448, hsa-miR-4632-3p, hsa-miR-4720-3p, hsa-miR-4804-3p, hsa-miR-490-5p, hsa-miR-497-5p, hsa-miR-5089-3p, hsa-miR-5581-3p, hsa-miR-585-3p, hsa-miR-6834-5p, hsa-miR-7158-5p, hsa-miR-8080
